E2F3
Homo sapiens, Harmonizome dataset JASPAR Predicted Human Transcription Factor Targets 2025

E2F transcription factor 3. This gene encodes a member of a small family of transcription factors that function through binding of DP interaction partner proteins. The encoded protein recognizes a specific sequence motif in DNA and interacts directly with the retinoblastoma protein (pRB) to regulate the expression of genes involved in the cell cycle. Altered copy number and activity of this gene have been observed in a number of human cancers. There are pseudogenes for this gene on chromosomes 2 and 17. Alternative splicing results in multiple transcript variants. [provided by RefSeq, Mar 2013] (NCBI Entrez Gene Database, 1871)

Link: https://ncbi.nlm.nih.gov/gene/1871
Set type: transcription factor
Association: target gene-transcription factor associations predicted using known transcription factor binding site motifs
Measurement: association by computational motif search

Genes (2500):
H4C15, H3C7, H2AC11, MAPRE2, ENAM, CLEC1B, RBM14-RBM4, PINX1, SLC39A13-AS1, CT45A8, VTA1, LILRB1, PPAN-P2RY11, CPA4, CNTN1, PITRM1, DIDO1, NCOA4, FMO4, HIF1A, MYL3, BUB1B-PAK6, POC1A, LYRM4, HOXB7,
NHS, TAF7, LRRC42, WWTR1, RNF7, TUBB, PRXL2B, PRDX5, SIN3A, CLRN3, PDZD2, H3C13, MED12, CREBZF, CADPS, STRA8, PPY, GAR1, RD3L, ADCY8, DMRT3, MFF, RBM15, CHRFAM7A, GYPE,
MCM6, ALKBH2, RSRC1, E2F1, NMBR, PPIP5K2, AMER2, DDX53, ZNF613, PGAP1, ZNF510, FAM135A, PAN3, REXO2, SLC22A9, LCE4A, NEUROD1, KGD4, BPNT1, UBE2F, LRRIQ4, RPS10, SSX4, SMARCA2, FUT5,
HEATR4, THAP1, TP53, JCHAIN, RBMY1D, SERPINA2, OR4C5, SON, VCAM1, DNPEP, INPP4A, SBDS, MARK3, SVIP, TSHZ1, RMDN1, FAM50B, OR10Q1, UBP1, RNASE3, AIFM2, MGRN1, ATM, OPN1SW, ZNF197,
G6PC1, KEL, MLLT10, RBM39, PPP2R5A, NUTM2G, GPR158, HSD17B4, PAX5, FARS2, MTFMT, DDX60L, RRS1, ASB2, CFH, UHRF2, PPP1R8, SIK2, NDUFC2, BRD8, KIF20A, PNKD, PTRH2, MYOM1, OR52B4,
ST20-MTHFS, ZNF350, SLC25A53, AIDA, UHMK1, PLSCR1, TMED7-TICAM2, SUGP2, TMEM268, CCDC169-SOHLH2, TFDP2, ZNF417, LDAF1, ESX1, MED9, GTSF1, ALPP, LEKR1, SHLD2, BTBD8, RASGRF1, TMEM270, CHAC2, MINAR1, BLMH,
DHX40, SRRT, NDE1, ALDH1A1, SNX31, DSCAM, GPHN, GPR84, ZNF830, CPT1A, ZNF589, SLC34A1, CT45A1, RAB33B, ATP13A4, IL20, RMND5B, KYNU, PIAS3, MAGEF1, DHX29, MTREX, OSGEPL1, CLPP, COLGALT1,
GCNA, MMAB, OR2J2, DTHD1, RBM12B, MAPDA, NANOS2, AK1, AASDHPPT, FLRT2, PSMD9, VDAC2, ZNF547, SNCA, RORA, ZCCHC9, USO1, H2BC4, CCER1, FAM110A, AKAP12, RGMB, ZNF217, TLCD3B, OR13C8,
FAM135B, LARP7, ZGRF1, PEX11G, MYOCD, GOSR1, TRIM73, EXOC4, OR5M8, FBXO4, OR10G6, ADGRF4, ZNF615, PRPS1L1, GLTPD2, PAGE3, GALNT14, RPL15, CMTM2, SC5D, MEAK7, NR1I3, RPUSD2, KANK1, LETMD1,
PDCD6, STXBP3, DMRT1, NAXD, DOT1L, KIRREL3, ABCF3, PNPO, ERCC3, PSG8, CT45A10, ARL17B, FCRLB, CT45A7, PLCXD1, SPDYE8, H2AC12, MBNL3, TCEAL5, RPL23A, CUL7, POLR1B, KIAA1143, PODN, H2BC18,
SRSF10, DNAJC9, WRAP73, ACSS3, CATSPER2, GPR19, CAPRIN1, TRIM39, LMAN1L, BCKDHA, CC2D2A, HIP1, YIPF1, CKM, PWP1, MINPP1, LACTBL1, GIN1, SLC25A44, SLC36A1, PKMYT1, UBL3, CWC22, RBM46, COLEC12,
POTEJ, NPR1, PEX10, GSK3A, SOX14, TRIM23, CDK11B, STK35, DDX18, ZFPM1, ZFAND2B, COL6A3, CDC25A, LRRC34, KLHL5, COL8A1, PIK3CG, KRTAP1-3, POTEA, SPART, SCN2A, ZNF875, N4BP3, PDS5A, ZNF75D,
ZNF449, MAP7D3, DEFB128, ZBTB3, GART, CERKL, PNPLA5, STYK1, CNMD, GLRA1, CCL15, MYL12B, NACC1, TFPI, MYOZ1, SRSF3, CYREN, PRDM4, NPAT, EIF4A3, H4C7, TLE4, ZNF157, RRP15, VPS45,
FA2H, MINDY2, AKR1C3, TFEC, TSPYL1, LUZP4, KAT14, OR4D10, PPP1R17, CASP8AP2, HBG1, PIGG, ZNF721, PGAM4, SSX7, SSX5, GARIN4, ISCA1, PRR32, MAU2, EXOSC9, KCTD6, TIE1, SCRN1, CLSPN,
TP53RK, TANC1, KDM4D, CWC15, NR2C2AP, SERBP1, RPL23, ABCG8, SPICE1, LRCH1, LONP1, STAB2, PSKH1, SIRT5, ASCC2, UTRN, OR5M10, SGMS2, PCDHA8, USP32, MGAT4A, RGS18, RBMY1F, RBMY1E, LRRC70,
PLBD1, AIPL1, IL17RD, LTN1, MCL1, SSR2, KLHL42, MANSC4, MNS1, AP5Z1, GEMIN8, CBARP, CCDC90B, OR5K4, PDZRN4, HTR3D, SNURF, HELQ, MRPS18C, ZNF587B, NAA11, ACO1, ZNF445, HNF1A, ALKBH1,
SLIRP, ZBTB35, TOR1AIP1, CRACR2B, NPM1, ARPC4-TTLL3, LRRC74A, KRT85, CENPQ, MMUT, DDI2, CIMIP1, ATP5F1B, OMD, SYNM, MFGE8, CADPS2, JAM3, TACO1, OIT3, CCDC191, UNC13C, ANXA13, CPNE3, SND1,
TSLP, MPLKIP, TRIM36, CPNE2, PCDHGB1, AOX1, TUBA1C, SPATA31F1, ZNG1A, POLE2, IRAK4, ABRACL, JPH3, ARMC12, FRMD1, AIG1, SOD1, VGLL1, FRS2, TCP11, CEBPG, ACOT4, TOGARAM2, ELOF1, POMC,
CERS6, KCNK18, SIRPB2, SLC16A2, MARCKS, PPP2CA, UNG, SELENOH, ADH6, SYCP3, CNBP, ECRG4, ERBB4, ENPP5, OR5T2, RBMXL3, SUZ12, GEMIN4, TNFSF4, ARL14EP, PFKP, TTLL1, INTS7, DTL, DONSON,
SERTAD1, OSTC, TPR, DRP2, TMEM238L, HAUS4, ALG1L2, DDX17, CRNKL1, TRMT10C, SMIM43, TVP23B, IFT25, AP1S2, CPED1, ALG10B, KCNJ16, MORF4L2, KCNK1, TAS1R2, ZDHHC5, ATP2C2, ATP1B3, CBX2, NEB,
NSMCE4A, USP38, AMPD2, LOC102724023, ST6GALNAC1, OGDH, MYF5, TRIM49B, DTX4, BHMT, SLC16A9, VGLL4, TNFRSF1A, RBM3, ABHD17A, CACNA1C, KCTD5, CRISPLD1, SYT10, OSBPL11, CDRT4, PABIR2, CYP1A2, HSF2BP, SETSIP,
LEF1, MRPL44, MICB, DUSP21, GLMN, BRIP1, WDR18, NDC1, BAHCC1, HELT, CBFB, ZNF491, CNTN2, DCAF12, CPT2, MC4R, HEPH, HIRIP3, AQP4, GALNT15, GPHB5, KRT84, NFYC, HDAC1, HPDL,
MINDY4B, IL17RE, TAS2R5, SSX1, ALDH1B1, OASL, COL6A2, UMAD1, ZNF653, PDHX, ZCCHC17, SNRNP40, QPCT, MZT2A, CR2, RNF141, AGO1, ZNF778, CALCOCO1, FAM133B, PHB1, H2BK1, LARP4B, AQP9, DROSHA,
FBXO39, GDA, LDHD, PAX4, LCMT2, FCGR2C, GPR108, TRIP10, CD44, GHRL, RPS27, SEPTIN2, RAPGEF2, SLC25A19, DEFB125, TGFBI, JAGN1, APAF1, IKBIP, HCCS, FOXN3, OR2T2, HMX3, SDHD, TIMM8B,
B3GNT7, KRTAP20-3, HAUS6, MARF1, KBTBD2, EPCAM, TBCD, SLC10A1, DNAH6, MUC7, ACKR4, TTC16, RNFT1, OR11H2, RIMOC1, SLC30A9, DSN1, EHHADH, PAIP2B, PHF14, ADRB3, RPL39L, GBE1, PCNX1, SMIM20,
COL3A1, TRMT112, MYH7B, STRADB, ATP1B2, TSPAN32, WDR72, CTBS, FKBP4, ZNF286A, SMAD5, PDE10A, NOBOX, ENOX2, ZNF311, DUT, FABP1, ATG10, IL23R, SCG5, XAGE5, RFT1, ZNF407, ZNF728, SCN9A,
CBR4, GNAI3, PCDHB3, CCL23, OR52P1, THBS1, WASHC3, PCDHA13, SLC9B1, MOB1B, PADI3, PRDM1, CES4A, GPR82, OR52E2, AADAT, ELAVL2, KCNJ8, SDHAF1, VPS29, HDHD5, M6PR, MPZ, ZMYND12, PPCS,
CCDC77, KDM5A, TDG, UQCC6, PTGFR, FRMD8, ALG11, ZNF880, PNPLA7, DYM, ACYP1, DEFB130A, DEFB130B, NUDT16L1, PDE6A, SMIM3, CTSF, XAB2, CDC6, ARPC5L, ZNF711, PLBD2, PGAP6, HNRNPH3, CIDEA,
IL12RB2, FOXB2, CCL4L2, OR8H3, PRAMEF17, KIF20B, SSTR1, CHRM5, IPPK, LASP1, REC114, LSG1, KLHL1, SLC7A1, H2AC6, ASB17, MMS22L, FANCD2OS, BCL2L11, NDUFAF1, STRIT1, RHBDD3, RSRC2, KNTC1, LTB4R2,
MMACHC, GALNT12, CALM3, PRR3, CD109, FSCB, NRAS, ZNF8, AURKB, FOXI3, IGFL4, SYNE1, MSL3B, CNOT3, SCOC, DEDD, NQO2, MUC19, HOXD8, MLLT3, SLC38A1, ZNF106, GPR88, SOAT1, FADD,
ECI1, KIFC1, PPIAL4C, KCNN4, PHKG1, HOXA9, GPSM3, TMEM170B, PRDM13, TMEM109, NPB, STS, LHX8, PRRX1, LANCL2, CETN3, TIPARP, LAMA4, NDUFB1, CYP4B1, ATG13, PMFBP1, RNASEH2B, PTPRU, FBXO45,
MRPL30, CLDN12, MYG1, ZKSCAN5, NKX2-4, IMMP1L, SH3GL3, CABYR, OSBPL8, SQOR, PSMD7, GABRG2, RABL6, ZNF646, ZNF668, OR8G3, DYNC2H1, ICAM2, DDIAS, BDKRB1, RBP7, ACP3, FSHR, TIRAP, FGD3,
CALCB, NBPF20, TTC9, SLFN12, ANG, YWHAQ, TCP11X1, DEFB126, PLTP, MED19, PTRH1, CCDC92B, PPRC1, BRSK1, AKAP5, TINF2, ARR3, BACC1, ATP6AP2, TRIM54, LBP, TYK2, THAP7, PRMT1, CHL1,
ID2, DMTF1, TTPAL, CYP46A1, ZC3H12D, CDC14C, DNAAF3, FNDC7, HACL2, NACA2, KRTAP13-4, DNAJC8, NDUFC2-KCTD14, PRSS8, MOXD1, FKBP2, CUZD1, SOD3, MED29, PAF1, COBLL1, SYNE3, PCDHB8, LZTFL1, TBX19,
SEMG1, SPSB4, TOPORS, CIMIP7, MTDH, KRTAP29-1, KCNK16, PASD1, NME4, KRTAP19-6, TMEM184A, GUF1, LINGO3, KLRC1, SCYGR4, IFT122, ABHD18, SORL1, PAPOLG, BAG2, GFAP, SLC37A3, RAB19, SH3TC1, TECTA,
SELPLG, PCDHA11, SEC31A, THAP9, MRPL35, PRR23D2, FAM120C, GBP7, L3MBTL1, HERPUD2, ACAD9, GPR52, UGT2B4, ZNHIT1, FOXS1, ANXA10, OR2T3, CHST6, HJURP, CCM2, MFAP3L, ADTRP, BCL11B, UFC1, AP3D1,
FEZ2, CRYGC, CSDE1, MIPEP, NAMPT, EIF3I, SLC17A8, PSMA3, FAM89B, GPX8, LYPLA1, OR13F1, TERF1, HEATR5B, GPATCH11, IL17F, RASSF3, PRDM7, DCAF7, CILP, PROC, RIN3, PIK3C2A, NUCB2, HARBI1,
CHAMP1, SMCP, PSMC1, ANGPTL3, GMNN, MARCKSL1, KCTD16, YIPF5, TMCC2, SPDL1, ACTN2, RNF121, XNDC1N, PPIAL4E, RAD54L2, SRRM5, EFCAB9, SGO1, CCDC166, SHFL, COA1, OR10Z1, FAM117A, ADD1, ACOD1,
VCP, STEAP4, PPIL1, NEFM, SLFN13, COL11A2, DNAJC5, RANBP3, NUDT9, HCLS1, CCNL2, ZPBP2, NUDT7, GLDN, ISY1-RAB43, SPATA3, SLTM, GOLGA8S, GOLGA8F, TOMM34, AMY2B, SUOX, SPTBN4, BLVRB, STAMBP,
SPATA12, GATAD1, DUSP12, PAQR3, ZCCHC4, POT1, OTX1, GOLT1B, RECQL, RETN, SRRM3, ELAVL1, SLAMF6, SSU72, RILPL2, PSMD4, GOLGA6L4, DAND5, BTNL8, CFAP73, RABGGTB, SRSF5, LDAH, EPX, MPDU1,
HESX1, APPL1, UBE2A, STARD7, PRCC, PPT1, EXOC7, RBM5, ADGRD2, HOXA5, ZNF554, CFAP53, NR4A2, LY6K, NPAP1, BAZ2A, TCF19, CCHCR1, SLC27A1, EGF, PCDHB13, OPN1MW3, PPP1R15A, POTEB3, H2BC12,
ZBED1, MFAP1, HASPIN, MTFP1, SLC2A5, DNAH5, STEAP2, MCM5, SAMM50, KIF11, IDE, XRCC4, TTK, RBM24, TNIP1, FBXW8, PSMB2, TMEM187, MND1, FAM222A, SNAPC5, CARD18, TMEM62, E2F2, ADD2,
BTNL2, RHPN2, ADIPOQ, LY9, CUX1, GABPB2, CDC42SE1, CD70, WNT16, ITGB5, LOC100288966, PTPRZ1, GPX3, E2F7, SLC16A4, RBM4, WRAP53, CFAP100, GLRX5, PNISR, PCDHA4, TRPM7, MC2R, SMIM12, OLIG2,
PRELP, ABHD8, WDR31, CKAP2, TEX9, ARHGAP1, JPT2, OR6C3, ESRP1, SFTPB, FSTL1, OGA, CCT4, COMMD1, PEMT, PCDHAC2, KIAA1217, ATAD2, NTAQ1, CCDC28A, SIX6, CHST10, ART3, NNAT, CLDN17,
DOK1, OR4C6, EEF2, SSTR5, FTH1, RFX7, DNAI1, SSR1, TMEM87A, CADM1, SLC46A2, ZC3HAV1, TPRA1, HUS1B, LVRN, PARP8, SET, TLK1, TCOF1, SPEGNB, PPIG, OR6B2, OR6C68, EXTL2, SLC30A7,
KCNN1, CDK11A, DDX10, ANKHD1-EIF4EBP3, ANKHD1, EXOSC2, PPP1R15B, AFTPH, OR9Q2, STK38L, SLC7A13, AGFG1, CFAP54, HAT1, ZBED3, PDE8B, SBNO1, ORAI1, SPMAP2L, TUBA1B, OR4L1, TRHDE, INMT, CEACAM21, OR1B1,
MOGS, RNF122, TSPYL5, CWF19L1, ARHGAP19, IGSF10, FZD1, ATP6V0D2, SLC49A4, MGME1, ZNF516, FAM124A, TRIP11, OR10T2, CHMP2A, ACAA1, CALB1, PRLR, OTOR, TRMT2B, TECPR2, CINP, LCMT1, GOLGA8B, CDPF1,
N4BP2L2, TTYH1, MRPL16, EFNA4, EFNA4-EFNA3, FRMD7, ATG2A, PPP2R5B, WDR74, RPS2, IDNK, TOPBP1, STAU2, CCDC184, H1-7, PANK2, LINGO4, BEND3, LRRC75B, DDX46, PRPF39, SPATA46, HERC3, IGHMBP2, MRPL21,
UGT2B11, MCM9, DNAJC15, DDX20, MT3, SCAMP1, DR1, BTG1, HNRNPA2B1, MON2, PIDD1, ACTR5, NEO1, IFNB1, MCM7, ELMO3, PUS7L, CD68, VAPA, ZBTB38, PYDC1, OR5T3, TDRD1, CNBD1, SMARCA1,
RAB5A, EFHB, MMP1, TRIM44, MMP27, EMC9, TADA3, STXBP5L, ASMTL, DDX59, KRTAP4-2, BEST3, ZFYVE26, GPS1, DCAF5, H2AZ1, CRYBA1, GADD45GIP1, TRAPPC13, SHLD3, FBXO36, TMEM234, BET1, MS4A18, TAS2R40,
GPAT4, ANKRD39, ANKRD23, IBSP, AADACL2, DEFB106A, TSR1, SGSM2, SYT13, DEFB105B, RXFP1, BLTP1, FAM151B, PEPD, RPH3AL, UNCX, CCN3, IQGAP3, PCDHGA2, HTRA1, CSTPP1, POLR2K, MAGED2, TCL1B, DAAM2-AS1,
TCERG1, TMEM229B, OR10W1, S100P, EPAS1, NUAK2, SH2D6, TARBP2, CLVS1, CDC37L1, DOCK3, TRIM37, CCN5, TCAF2, ING4, ZSCAN9, WDR82, SGK3, CDH13, NME1, TYW1, EFHC2, SLC35A3, CNTD1, SLC39A3,
COA3, ADAM9, TM2D2, PABPC5, ENTREP1, LAMA5, LYZL1, INSIG1, LMO3, SF3B1, RBM4B, HSPA9, EIF3CL, ALDH6A1, KRT75, ILF3, NPC1, PRODH2, SCX, IQGAP2, AGBL3, B4GALT3, TSPAN12, LIPF, VIT,
SYVN1, CLTA, NUCB1, MST1R, SEM1, DDX3Y, EXOSC5, FEZF1, NUTM2D, NUTM2B, NUTM2A, PPFIBP1, MMP26, SPIN2A, SPIN2B, ABCC9, PDE5A, ZNF234, FAABTP, USP51, CENPV, SPECC1, PSMD3, MRPS18B, SEC14L2,
SUB1, COL5A3, GOLGA8M, PHOX2B, CLIP4, RHOU, LRRFIP2, ITGA6, TAF1D, MED17, PRKN, CYP17A1, HELLS, KLF6, NANOGNB, KLHDC10, ANGEL1, H2BC17, GTF3C3, OTOP2, USH1G, WDR46, CENPH, AXDND1, TLL1,
MTG2, ADAMTSL1, SPEM2, ZNF239, BEX2, SLC25A37, ZNF225, DTX3L, DEFB108B, TIGIT, LIPJ, IFT70B, NRP1, MYOF, CCDC185, DOCK2, OR52N2, REG1A, PCDHB16, CCDC158, TRIM49C, SEC14L1, FAM111B, DCN, SLC17A2,
KNCN, MAGEA4, HOXA11, SGMS1, RIT2, PARVG, DCD, DNAI2, PTPRQ, MGP, MARCHF7, CD200R1L, PPME1, C2CD3, VEGFA, LCAT, DNAJC16, CASP9, DOLPP1, WBP4, HDAC8, NMT2, ACMSD, P4HA1, EBNA1BP2,
RPS4Y1, KRT38, ITGAL, CTSG, ODR4, HSD17B7, RAI1, MRAS, TMSB15B, COL4A4, COL4A3, CD6, LRRC14, RECQL4, ERC2, CDK7, CD200, MICU1, SMAD6, YPEL1, KHDC4, AKIRIN2, RNASEK, TRAF1, DHX36,
ISLR2, DACT3, RALY, CAPNS1, OR1D5, SNRNP48, NSMCE2, WASHC5, GET1, ZSCAN23, MTERF4, PALM3, SPEG, OXGR1, GASK1B, RFC5, CCDC174, SMC3, CCN6, DDO, ZIM2, PEG3, ANGPTL6, CFAP68, OR2AG1,
HS3ST1, AP5M1, PMEPA1, KDM6A, WAS, ABI3BP, IBA57, TDO2, ZNF680, KIF5A, ADGRB3, MCUR1, TCIRG1, RANBP6, PPP1R16B, FUBP1, TMEM125, GIPC2, GTF2IRD2B, FOXRED1, SRPRA, SYPL1, OLIG3, KSR1, GNL2,
FAM187A, C2CD4B, LYSMD3, ADGRV1, PRKD1, CEP126, MAPK1IP1L, EEF1AKMT3, ZNF551, CLTRN, AAGAB, EYA1, TCF7L1, CEP290, TMTC3, FCRL3, SPON2, RAPGEF6, TTC22, CSTF3, KCNN2, ZNF285, MS4A4A, ADAM23, POLR1F,
OR12D3, NPIPB11, NPIPB12, FAM86B2, FAM86B1, PRKCH, ELOB, MSTN, OR5H6, PIN4, PAFAH1B2, BBOX1, POMGNT2, APIP, GOLM2, GALNT10, DLGAP3, ART4, ZNF22, AHCYL1, TMC7, KRTAP4-8, ZNF550, ZNF92, C4B,
C4A, ACTR1A, TFF3, RPS21, PICK1, ZBTB26, KDM4E, KLK6, CACNG1, ARHGEF39, IGFL3, GATAD2A, TSHZ3, IMP4, ZNF397, TEX264, TRIR, BABAM1, TRPC7, PDHA1, SHROOM1, LINC02762, RNF5, FOXO3, TMBIM4,
ERH, LRCH3, CPB1, NUP153, RAPGEF4, YTHDC2, UTP15, ANKRA2, H2AZ2, DCBLD2, BCL6, XKR5, DHRS11, FAM209A, ZNG1C, POLA1, OOSP1, A4GNT, OR1Q1, CCNB3, VTI1A, SOX3, ST6GAL1, ERLN, MRPS2,
DEFB121, CD101, PRB2, DNAJC5G, NIT2, GPR78, APOH, NUDT19, GIPC3, THAP8, WDR62, CDC37, NSUN3, GLYATL3, CD28, AP3M1, OR52E4, LYZL6, CSF3, INTS2, SCARB2, ARRDC3, SMIM11, SHC4, CLPX,
NAP1L1, ZNF284, FBN1, RBM28, INO80E, ZNF17, RPL14, SPCS1, TLL2, IL21R, ELP5, UBASH3A, OTOG, LRRC20, MDFIC2, LIN7B, RBBP5, TNFSF10, PYCR3, LANCL3, HDLBP, CTXND1, CCDC28B, TPGS1, VCAN,
RMC1, SYTL5, HMGB1, NCR3LG1, KCNH7, MAK16, RPEL1, CELSR3, OR2AG2, TMEM259, JAML, ZC3H3, PXK, CFHR5, TRIM51, PSMB10, LYSMD1, H2BC3, TRIM32, SLC45A2, NCBP1, TSTD2, NDUFAF6, HUS1, NUFIP2,
RPL36A-HNRNPH2, YTHDF3, VPREB3, DTX3, SLC19A1, KCTD19, LRRC36, SCRN3, CIRSR, COASY, MAD2L1BP, VPS13D, RAD9B, PRKRIP1, RBM7, KCNC3, HPSE, HS1BP3, CLN5, ERBB2, RRP1B, OR10P1, VEZT, FGD6, KRABD4,
USP9X, SMKR1, GSTM2, BRWD1, COX5A, MPIG6B, PCDH15, ARHGAP24, STARD6, GEMIN6, SRSF7, TCEANC, SCARF1, CAMTA1, BSCL2, LACC1, MDFIC, PODXL, MCU, SNRNP70, MPG, LRRC72, RBMS3, GGA3, CDK3,
CCDC126, FETUB, VGLL2, WSCD1, CXCL3, MAGED1, CSN1S1, ZFP91, DICER1, OR5M1, H2AC4, CTSH, SLFNL1, FOXD1, MS4A13, PLEKHA8, STARD4, REG3G, RCHY1, MYO9B, HAUS8, YJU2, SLC35B3, CLEC10A, TERB1,
BLOC1S5, ACAD11, TCF7L2, KLRC4-KLRK1, TERB2, CDK2, DDX52, ADAT3, UTY, CLPSL2, ACP7, FLG2, MID2, CDH15, HYLS1, CCDC62, APOL3, NAA16, HEATR9, C1QTNF2, EN1, PLAC9, IMPACT, LRRC69, CD160,
ZNF784, NUDT16, WNK1, SMCR8, ABCB1, RAB25, SYMPK, PDCD1LG2, TBC1D23, CNGB3, OR5AC2, GINM1, FAM53A, JKAMP, DAPK3, WDR49, RPAP2, FBXL8, MGST3, DDX23, TXN2, PTGER3, RNPC3, AHSP, NAA30,
BMPR1B, TMEM87B, PCDHA6, ACSM2B, DDX39B, SLC17A1, RUSC1, MED16, F2R, ECHDC1, GREM1, CLEC1A, MARVELD1, GPHA2, ADH5, RWDD2A, MBD4, PSMC3IP, SDAD1, BCLAF1, PPFIBP2, ZNF664, CCDC169, EMSY, ZNF83,
EEF1A1, ATP10D, KRTAP11-1, ZCCHC18, TAS1R1, DSG1, RGL2, C4BPB, ANKRD44, PLAAT3, SYNJ2, LINC02210-CRHR1, CPAP, ASIC4, LGMN, TUBA3D, KRTAP5-2, BEND7, WNT8A, PRSS53, FAM185A, ARID5B, MPZL2, BCAN, HPX,
ITPKC, SLC2A8, DPH6, HSPA5, DDX5, OR52M1, SYNPO2, CDC42EP1, PMM2, TRARG1, HOXD3, ANGPTL2, SLC25A16, MPHOSPH8, WDR27, MINDY4, IL1R1, MARCHF1, SNRPA, FGF7, STX16, ST8SIA6, GPRIN3, ARTN, THRA,
FAM156A, VNN2, DCLK3, CHPF, TMEM198, ASPN, CEMIP2, NPFF, RPF1, EBPL, KRTAP25-1, NECTIN4, PFKFB1, MXD1, SDHAF3, PSMD14, HYAL3, NAA80, RHOT2, ZNF561, FCGR2B, SNX1, CIAO2A, PIK3CB, IL31,
AKT2, NELFB, SLC28A1, RAG2, MIB2, TMEM67, OR10J5, POLE3, OR2AP1, DECR1, MPZL3, LRRC3C, COL14A1, KCNAB1, TRAPPC4, RPS25, KRT77, TTC12, FRK, RNF168, ZNF559, ZNF559-ZNF177, IFI27L2, IMPG2, NYNRIN,
CYP2C9, OR6C2, B3GLCT, TBC1D8B, OR4B1, RAB6A, NSG2, TNRC6B, MTHFSD, IDI1, WDR37, FCRL4, HNMT, ITGBL1, RNF20, EVA1A, TRAIP, FSBP, TAS2R38, FTL, IMMT, TNFRSF11A, GNRH2, LTV1, MB21D2,
SEC22C, FMO1, CYB5R2, KLKB1, LMAN2L, CALHM5, ADAD2, POU1F1, DMAP1, SH2D4A, CLEC3A, IDH3G, UMODL1, VPS35L, CT55, DERL3, GJD3, CHST12, SCAMP3, FAAP100, MAN2A1, SMYD1, TBC1D19, CCDC39, MARCHF8,
TIMM44, TRIM3, PLCB4, ZNF385D, DNTTIP2, TGFBR1, LGR5, EIF2A, RPS20, ANXA7, RHOQ, NAPG, CIITA, SLC22A24, OR11G2, EWSR1, AGAP3, ZNF566, DNMBP, PTPRR, COL28A1, S1PR3, ZNF541, TRPS1, RXFP4,
DYDC1, PNLIPRP2, SLC22A25, CIDEC, RGS21, TPH1, ARL15, NAA40, HNRNPCL1, AMY1B, PKN2, EIF1B, PHF5A, MITD1, TECR, BICRAL, OR52B2, MAP4K5, DCTN4, MECOM, POLR2A, ENDOU, ZNF699, OR4A16, CABLES1,
GPR141, KRT33B, GTF3C5, CCDC163, SRXN1, BMP15, SLC26A4, SLC6A4, KDM5D, PCDHGA7, GOLGA2, NKX2-2, ZNF695, PHACTR2, MYLK, CPNE1, DNM1L, DHX37, PUS10, TBX18, RPL10L, UPK3B, SLAIN1, TROAP, PRKAG1,
SORD, TNFRSF10D, SLC15A3, RPS15, RAD21, INSM1, CPB2, SLC4A5, VPS13C, TLR7, COL1A1, CA9, TGFBRAP1, RBM11, RPS28, ERCC5, CYB561D1, TM9SF1, MANEAL, PSMD13, SIRT3, PTN, SEPTIN7, GSTCD, MRPL38,
TMEM168, BDP1, SYPL2, ABCF1, IREB2, ZNF419, KRTAP21-1, GARS1, UBL4B, SAMD9, UPK3BL1, RPS21-DT, SKA3, MRPL57, ZNF707, SCYGR5, CCNJ, UCN3, CPA2, ZNF346, UIMC1, SETD6, WDR91, ARHGEF18, SAA2,
SLC28A3, TGFBR3, PLEKHD1, SYNDIG1L, CEP192, GJA8, ADORA1, APOBR, YBX3, TRIM68, TSHB, OLA1, TRIM61, SNRPF, PCDHB10, PIGH, NBPF15, NBPF10, UBE4B, GABBR1, TPCN1, DRC10, MT1HL1, GPATCH8, CDY1B,
ZSCAN12, PSIP1, FYB1, CTSS, TTC5, MTNR1B, OR10A7, SLC39A10, ZNF366, CTSK, OR51I1, CRLF1, AFAP1, PPA2, DNAH3, RPL35, CELA2B, MEPE, IFNGR1, CCR7, NUP93, PLEKHG2, GDPD4, CBFA2T2, GTSF1L,
RGS1, FGFBP2, LRRC8C, TAAR2, OR2G6, F8, PRPF3, PGK2, ATXN1L, RAB41, SCAPER, INKA2, RGL4, ZDHHC22, CAMK1, CTDSP2, CDCA7L, OR9H1, AFF3, BTRC, WWP2, SEPSECS, MGA, XRRA1, SPCS2,
DBR1, UBA3, CSMD3, ST8SIA2, SIRPA, CAPN3, MRPL58, ABCC8, ZNF487, MAGEB18, NUDT5, CDC123, H2BN1, MEGF10, HDAC6, SLC16A8, FAM81B, MIDN, GPN2, LIAS, RPL9, GIMAP4, GSDMD, MAPK8IP1, SASH1,
COX14, CDIP1, HYDIN, ZNF12, ELAPOR2, CFAP57, VTN, LTC4S, APPL2, HIKESHI, VSTM1, NXPH3, SMYD5, DEFB124, OR2D3, PLCG2, ADAMTS6, ZFAND3, NMRAL1, SLC25A28, USP53, SPRED1, GORASP2, CHST14, OTOGL,
ACSM5, ZNF581, ZNF580, PRAMEF6, PRAMEF26, OTULIN-DT, SLC38A8, MDC1, SPDYE16, AGO3, LAS1L, OR52A1, OR56A1, CLCN6, CCDC175, NCAPG, ZNF391, CFL2, PHLPP2, DDIT4, NCOR1, ATAT1, CBR3, PRKDC, MCM4,
SLC22A12, GDF10, UBXN10, TRIM27, DAXX, MIMS2, PDRG1, ZNF879, EFCAB6, ANXA5, SRFBP1, FER1L6, SDF2L1, BNIP5, SPATA31G1, ZNF892, ZPBP, HSD17B1, EFNB1, FYCO1, KDM3A, OXSR1, NSMAF, ADPGK, PAGE4,
VSTM2A, NUDT21, DUOX1, NXPE4, DHRS2, DYSF, TNFAIP3, CRISP2, CD3E, NOL6, DRICH1, CYP4F8, LFNG, PRSS55, COX8C, FBXO25, ARHGEF17, CEP63, PXMP2, HERPUD1, TP53BP1, METAP1, SESN3, MAP7D1, MAGEA10,
HINFP, SETD1A, LCE1F, PDZD11, C3AR1, ZFP37, RNF26, RDH16, SRP68, SFSWAP, NADK, TTR, UBR2, ABCG1, SPATA45, GJA9, H3Y2, LDHAL6B, RPS6KA3, TMEM14C, NDUFB11, CHRNB1, ZNF79, TAS2R10, RNF186,
PPP6R2, KCNJ3, OR9A2, TCP11X2, GCSAML, ZNF529, BTG3, SLC14A2, F3, H1-5, GJB6, ZSWIM2, OR51B4, TBC1D26, LHFPL2, FIRRM, PEA15, PRSS56, CHGA, CEBPZOS, SNRNP200, MAN2A2, MEOX2, DGKQ, IDUA,
KLHL15, HTR2C, GREM2, SERPINB2, DCLRE1A, NHLRC2, SHISAL2B, ALDH1L1, KRT72, NBR1, BRCA1, SUMF2, MRGPRX1, STIM1, ABCA10, LPL, MAB21L3, CNOT6L, TAF2, IER3, DCDC2B, SHANK2, ZNF808, RHCE, MAP10,
YIF1B, UBN2, NIPBL, RAB5IF, ZNF841, ZNF432, TMEM184C, SECTM1, LOC101928965, PDE11A, TAF1A, MBD3L2B, SEC61A1, MGLL, FMO3, WBP1, SLC5A6, CATSPERD, STMN2, DNAJA1, APTX, NPC1L1, SLC25A15, EPHB3, CACNA1A,
OR2B3, NBPF19, TREX2, NAALAD2, TRDMT1, IDS, VWDE, TSEN2, ABCA12, SOCS4, KDSR-DT, RIPPLY2, SMIM14, FOLR3, MYL1, LSR, KCNA10, NNMT, CEACAM16, FABP12, MRPS34, MINK1, LRRC30, ASCL1, SAXO4,
KCTD1, IDH2, GPR39, DDHD2, ATP2B4, FABP2, PNPLA4, PEF1, GSTM1, NEMF, SMN2, SMN1, OR4Q2, GATAD2B, TSPEAR, RUBCN, DDI1, TENT2, ITPRIPL1, UXT, PAPOLB, HSPA1L, LDHB, C1GALT1, OR51M1,
PRKCSH, BMPER, P2RX4, BTBD18, KLHL3, FAAH2, USP11, TRIM4, SOX9, EIF2B2, NCAPH, KCTD14, RMDN3, FPR2, H3-3A, TERF2, SCNN1G, KLHL34, USP40, FBLN1, AKAP1, COMMD4, HFE, MOGAT1, GOLGA7B,
L2HGDH, DMAC2L, SPNS1, PCNA, CDS2, ESYT3, TAFA3, SLC60A2, OR4C12, GPR174, TMEM205, RAB3D, AK9, MAGEB2, PNRC2, RAB3IP, IAPP, SHE, MRGPRX2, TEKT4, FER, CNGA3, MMP8, KCND3, ZNF525
